# retrograde trans-synaptic signaling by nitric oxide, modulating synaptic transmission

Organism: Homo sapiens
Source: SynGO expert annotations, shown on human orthologs

Genes annotated directly (1):
- GUCY1A1 (guanylate cyclase 1 soluble subunit alpha 1): (Intact tissue, Genetic transformation, Whole-cell patch clamp) PMID 28782641

Identifier: GO:0098925
Parent terms: under trans-synaptic signaling by nitric oxide, modulating synaptic transmission
